# NONHSAG004815

Organism: Homo sapiens
Source: miEAA, NPInter mature

microRNAs (3):
hsa-miR-424-5p, hsa-miR-497-3p, hsa-miR-338-3p
